# May-Hegglin Anomaly

Organism: Homo sapiens
Source: Harmonizome dataset DisGeNET Gene-Phenotype Associations
Set type: phenotype
Association: gene-phenotype associations curated from genetic association studies
Measurement: genetic association by data aggregation from genome-wide association and other genetic association studies

Genes (12):
ABCB6, ABO, C4BPA, CARD14, F8, GP1BB, MYH2, MYH9, P2RY12, PRDX2, PRNP, VWF

Link: https://www.disgenet.org/browser/0/1/0/C0340978
